# MTERF2 (mitochondrial transcription termination factor 2)

Organism: Homo sapiens
Source: ChEA3 tissue library, fibroblast
Content: genes co-expressed with the factor in samples of this tissue

Co-expressed genes (300):
RP11-11A5.1, RP4-620E11.4, CTC-447K7.1, LOC100421166, ZNF488, ZAR1, PPP1CB, RP11-963H1.1, PRDX1P1, RP11-453N18.1, ATP5MC1P3, RP11-279E1.1, RAP2B, TRA2A, RP1-172N19.3, CTD-2331H12.8, BICC1, TLK1, TAPBP, CNIH4, IL7, TOB1, RPL7P52, PHACTR2, TSPYL1,
FTH1P1, TRIM52, CHP1, AC007679.4, PTEN, SEC22B, SAR1A, GHC-210E9.2, RP11-719L21.1, ZKSCAN7P1, RP11-182I10.2, THUMPD1, C6orf62, SULT1C3, KRABD2, BNC2, ZNF429, UBE2V2P2, MPL, ABCA10, SIRT5, TBL1XR1, CBX3P4, CSNK1A1, N4BP2L2,
RP11-442P12.2, IQCK, CLN5, FAM171B, CRBN, BANF2, COPS5, PPP2R5C, RAB9AP4, PRXL2C, LINC00680, RP11-345P4.6, VMP1, AL022397.1, AL590235.1, RP11-113D6.10, AKR1B15, RP11-611O2.3, RP11-317F20.2, MRPL32, HNRNPA1P14, FOS, NBR2, NUDT19, CIROZ,
RP11-195C7.3, SMAD2, UBE2B, ORC4, SAXO2, SRSF6, MIER1, RP1-319M7.2, TOR1AIP2, RP11-330C7.3, DPYSL2, NDUFV2P1, RP5-1000K24.2, DNAJC3, RP1-145M24.1, CYP4V2, IAH1, PCDHGA8, GLIPR1L2, MRPL42P2, RP11-216P16.6, TFPI, RAB3D, SFTPB, FTL,
SLC39A11, ERO1A, ZNF880, NR1I3, CHORDC1, ZNF529, STMN2, RP11-108M9.5, CCT8P1, IFT56, MEIS1, ATG12, SLC5A12, STXBP3, CAMK2D, BCO2, RP11-504P24.3, ARID5B, RPL15, EYA3, ETFRF1, EYS, RP11-162D9.1, MAPK1IP1L, CAPZA1,
CTD-2547E10.3, EGR1, ZBTB43, FNIP1, SKP1, AEBP2, RP11-268I9.4, AC007327.6, ETF1P2, EEF1A1P36, MAST3, FGF7, RNPC3, MIDEAS, SEPTIN7, MDM2, CNEP1R1, RP11-451F14.1, RP11-345I18.4, KANSL1L, MRPS16P1, SAR1B, CTBS, UBR2, DTWD1,
BNIP2, CFAP69, RPL23AP24, TYW5, RP11-644F5.10, PPP1R15B, RPL13AP6, RP11-1042B17.4, SNRPGP5, GYG2P1, PDXDC2P, FBXO22, RP11-9D8.1, DOCK5, LCLAT1, ZNF471, TAF9B, RP11-64K7.1, SNTB2, VAMP1, ANAPC10, DGKB, PIP4K2A, RPL21P1, RAB33B,
ZNF596, TRAPPC2, ZNF169, SAMD8, AC156455.2, GLTP, TRAPPC3L, CHN1, CBR4, LSM12, NAA20, UFSP2, INTU, RUNX1T1, SLC10A1, RAPGEF6, TPH2, BMS1P1, RNF170, ABITRAM, RRN3P1, DDX5, GCSHP4, NDUFA5, KAT6B,
EIF4E, YPEL5, S1PR2, RP11-407P2.1, RP11-423E7.1, RPS3P1, NKTR, PCDHA4, BET1, RP11-484L7.2, PIGP, PDE6A, RP1-179N16.3, MORF4L1, TMBIM4, RBMS1P1, CTTN, CLEC2D, TIGD1, EIF2S3, HERC2P5, COMMD3, RDH8, ZNF765, BLOC1S3,
HERC2P8, WHAMMP2, FAM25G, ZNF442, DCUN1D1, RP11-307A17.2, GABRG3, SERPINA10, RP11-111F16.2, RP11-460G11.2, PPIL4, RP11-39E3.4, ZNF235, EAF1, NXNL2, RP11-100N21.1, GUCY2GP, ANKRD10, LINC02898, ARF6, HINT1P1, LACTB2, TENT5A, RP11-583F2.1, INO80D,
OAT, SMIM26, NUDT2, IFT25, RP11-29H23.5, RP11-305M3.2, RP11-153M7.3, GTPBP10, SPDYA, AP002962.1, LYSET, RPSAP67, RP11-49I11.2, THAP6, GGT6, RP11-74M13.4, SLX4IP, CLUL1, NDUFV2, NFKBIZ, GVQW1, CENPC, COMMD3-BMI1, MARCKS, CRYBB2P1,
RP4-800M22.4, PARP9, MBD5, ZFX, PMS2P1, TMEM212, DDX47, SERINC5, HNRNPA1P21, AXL, TCEAL1, PCNP, FRG2C, MED7, HSD17B7, RP11-56P9.10, PLPBP, TEX29, SDHD, UBXN4, RPL21P129, PRORY, RP11-428G5.7, KRABD4, UBA3
